Gene list: TG(18:2(9Z,12Z)/20:3(5Z,8Z,11Z)/20:3n6)
Species: Homo sapiens
Database: Harmonizome dataset HMDB Metabolites of Enzymes
Link: http://www.hmdb.ca/metabolites/HMDB52579
Set type: metabolite
Association: protein-metabolite associations by manual literature curation
Measurement: association by literature curation

Genes (34):
DGAT1 LIPE PNLIPRP2 CPT2 PNLIPRP1 APOE MOGAT2 LPL APOC3 CPT1B PNPLA4 MOGAT1 DGAT2 CPT1A LIPC PNPLA3 APOA4 CES1 APOA1 PNLIP MGLL SLC27A1 LIPF LIPG P4HB
CETP MOGAT3 APOB PLB1 APOA5 CEL MTTP LIPA CD36
